# regulation of mitotic cytokinesis

Organism: Canis lupus familiaris
Source: Gene Ontology annotations
Aspect: biological process
Evidence codes: IBA biological aspect of ancestor; IEA electronic annotation

Any process that modulates the frequency, rate or extent of mitotic cytokinesis.

Genes annotated directly (3):
- ANKRD53 (ankyrin repeat domain 53): involved in, IEA; IBA
- MAP9 (microtubule associated protein 9): involved in, IEA
- DCDC1 (doublecortin domain containing 1): involved in, IEA

Further genes annotated to more specific terms (7):
ECT2, EXOC7, KIF20B, NUP62, RAB11A, RAB11FIP3, WNK1

Identifier: GO:1902412
Synonyms: regulation of cytokinesis after mitosis
Parent terms: is a regulation of cytokinesis
Regulates: regulates mitotic cytokinesis
Child terms with annotated genes: regulation of mitotic cytokinetic process (6); positive regulation of mitotic cytokinesis (7)
